Organism: Homo sapiens
Source: Enrichr library lncHUB lncRNA Co-Expression
Set type: genes whose expression correlates most with the named gene across public RNA-seq samples
Resource: https://amp.pharm.mssm.edu/lnchub/

Genes (100):
ABCC5, ACAP2, ACKR3, ACTL6A, ADH7, ARL6IP6, ATP1B3, BUB1B-PAK6, CD9, CDC7, CDCA4, CDK1, CENPU, CHAF1A, CHEK2, CLDN1, CNTN5, DDIAS, DHX35, DSC3, DVL3, E2F7, EXO1, FANCE, FBXO45,
FXR1, FZD6, GINS3, GINS4, GMPS, GSTA4, IGSF9, JMJD7-PLA2G4B, KIF18B, KNTC1, KRT15, LIN9, LRRC4, LSG1, MARK1, MASTL, MCM2, MCM5, MCM6, MSH6, NAA50, NCAPD2, NCK1, NECTIN1, NFE2L2,
NUSAP1, OIP5, OTX1, P2RY1, PARD3, PARP2, PDCD10, PEDS1, PERP, PIGX, PKP1, PLA2G4B, POLE2, PRC1, PSKH2, PSMD2, RACGAP1, RAD51, RAD51AP2, RAET1L, RASSF9, REEP4, RFC4, RFC5, RHNO1,
RHOV, RNF168, SENP2, SLC35G1, SLC52A1, SMC6, SOX2, SPAST, TBCCD1, TICRR, TIMELESS, TOPBP1, TP63, TRIM29, TRIM59, TRIM7, TTK, TUFT1, USP39, WDHD1, WDR53, XRCC3, XXYLT1, YEATS2, ZWILCH

Gene list: LINC02301
